Relations of Homo sapiens PCP4 in MSigDB transcription factor motif sets, through Pathway Commons

PCP4 has its expression controlled by MEIS1; NFE2; PCBP1; TCF3; ZEB1.